Compounds and their targets, DGIdb
Organism: Homo sapiens

SJ000196127: ATG4B (DTC); NPSR1 (DTC); PLA2G1B (DTC)
NU-7441: ATM (CIViC); PRKDC (inhibitor; GuideToPharmacology); PIK3CA (JAX-CKB)
SCHISANHENOL: ATM (DTC)
NSC-319994: ATM (DTC); ATAD5 (DTC); NFE2L2 (DTC)
HEPTACHLOR: ATM (DTC); CXCL8 (DTC); CYP3A4 (DTC)
NAFTIFINE: ATM (DTC); SQLE (TTD)
ATR INHIBITOR ART0380: ATM (JAX-CKB)
PEGYLATED SN-38 CONJUGATE PLX038: ATM (JAX-CKB)
PJ34: ATM (JAX-CKB); PARP1 (inhibitor; GuideToPharmacology); ATR (JAX-CKB)
ATM INHIBITOR M 3541: ATM (TTD)
KU-55933: ATM (inhibitor; DTC, GuideToPharmacology); PTEN (JAX-CKB)
CP466722: ATM (inhibitor; GuideToPharmacology)
A011: ATM (inhibitor; GuideToPharmacology)
LARTESERTIB: ATM (inhibitor; GuideToPharmacology); PRKDC (inhibitor; GuideToPharmacology)
AZD0156: ATM (inhibitor; GuideToPharmacology, TTD); PIK3CA (JAX-CKB)
KU-60019: ATM (inhibitor; GuideToPharmacology, TTD); PTEN (JAX-CKB); TP53 (JAX-CKB)
ALMITRINE: ATP1A1 (TEND, TTD, TdgClinicalTrial)
UNBS-1450: ATP1A1 (TTD)
ALUMINUM: ATP1A1 (TTD)
OZ277: ATP2A1 (TTD)
PYRONARIDINE: ATP2A1 (TTD)
ARTENIMOL: ATP2A1 (TTD)
VANADATE: ATP2A1 (TTD)
PIPERAQUINE: ATP2A1 (TTD)
Artemisinin SP: ATP2A1 (TTD)
TGN4: ATP2A1 (modulator; GuideToPharmacology)
Mydicar: ATP2A2 (TTD)
API-023: ATP4A (TTD)
AG-SPT201: ATP4A (TTD)
Esomeprazole magnesium + Aspirin: ATP4A (TTD)
TEGOPRAZAN: ATP4A (blocker, inhibitor; ChEMBL, GuideToPharmacology); ATP4B (blocker; ChEMBL)
FEXUPRAZAN: ATP4A (inhibitor; ChEMBL); ATP4B (inhibitor; ChEMBL)
ILAPRAZOLE: ATP4A (inhibitor; ChEMBL); ATP4B (inhibitor; ChEMBL)
ESOMEPRAZOLE MAGNESIUM: ATP4A (inhibitor; ChEMBL); ATP4B (inhibitor; ChEMBL)
VONOPRAZAN FUMARATE: ATP4B (inhibitor; ChEMBL); ATP4A (inhibitor; ChEMBL)
ESOMEPRAZOLE STRONTIUM: ATP4B (inhibitor; ChEMBL); ATP4A (inhibitor; ChEMBL)
BEDAQUILINE FUMARATE: ATP5F1E (inhibitor; ChEMBL)
Peptide analog 12: ATP5IF1 (TTD)
Peptide analog 16: ATP5IF1 (TTD)
Peptide analog 20: ATP5IF1 (TTD)
